Organism: Drosophila melanogaster
Source: Alliance of Genome Resources disease annotations
Evidence codes: IEA electronic annotation

Associated genes (1):
- sro (shroud): implicated via orthology, IEA based on HSD11B2 (Hsa)

Disease: apparent mineralocorticoid excess syndrome
A steroid inherited metabolic disorder characterized by decreased conversion of biologically active cortisol to inactive cortisone resulting in low aldosterone levels, metabolic alkalosis, hypernatremia, hypokalemia and early-onset severe hypertension that has material basis in homozygous or compound heterozygous mutation in the HSD11B2 gene on chromosome 16.
Identifier: DOID:4367
Synonyms: 11-beta-hydroxysteroid dehydrogenase deficiency type 2; AME; AME1; apparent mineralocorticoid excess; cortisol 11-beta-ketoreductase deficiency; HSD11B2-RELATED CONDITION
Parent terms: is a steroid inherited metabolic disorder; is a syndrome; is a adrenal gland hyperfunction
